epidermolysis bullosa simplex
Rattus norvegicus, Alliance of Genome Resources disease annotations

An epidermolysis bullosa that is characterized by recurrent blistering at the level of the epidermis secondary to minor trauma, which can cause limited wounds, dehydration, electrolyte abnormalities, severe infection, among other issues, and has material basis in mutation in the KRT5, KRT14, or PLEC genes, which encode keratin and plectin proteins that provide resilience in skin.

Identifier: DOID:4644
Synonyms: Epidermolysis Bullosa Simplex, Cockayne Touraine Type
Parent terms: is a epidermolysis bullosa
Child terms with annotated genes: generalized severe epidermolysis bullosa simplex 1A (2); epidermolysis bullosa simplex 5A Ogna type (1); epidermolysis bullosa simplex 1C (1); generalized intermediate epidermolysis bullosa simplex 1B (1); epidermolysis bullosa simplex with muscular dystrophy (1); epidermolysis bullosa simplex 2F with mottled pigmentation (1)
Evidence codes: IEA electronic annotation

Associated genes (8):
- Cd151 (CD151 molecule (Raph blood group)): implicated via orthology, IEA based on CD151 (Hsa)
- Dst (dystonin): implicated via orthology, IEA based on DST (Hsa)
- Exph5 (exophilin 5): implicated via orthology, IEA based on EXPH5 (Hsa)
- Klhl24 (kelch-like family member 24): implicated via orthology, IEA based on KLHL24 (Hsa)
- Krt14 (keratin 14): implicated via orthology, IEA based on KRT14 (Hsa); IEA based on KRT14 (Hsa), Krt14 (Mmu)
- Krt5 (keratin 5): implicated via orthology, IEA based on KRT5 (Hsa)
- Mmp9 (matrix metallopeptidase 9): marker via orthology, IEA based on MMP9 (Hsa)
- Plec (plectin): implicated via orthology, IEA based on PLEC (Hsa)
